negative regulation of signaling
Homo sapiens, Harmonizome dataset GO Biological Process Annotations 2015

Any process that stops, prevents, or reduces the frequency, rate or extent of a signaling process. (Gene Ontology, GO_0023057)

Link: http://amigo.geneontology.org/amigo/term/GO:0023057
Set type: biological process

Genes (1059):
TP53, PDE8B, NOS3, CTTN, BMP5, PPP2CA, CIDEA, RGS9, ADAR, CHAC1, PRAMEF22, PRDM16, HDAC3, UCHL1, NUAK1, LITAF, NLE1, TGFB3, MVP, RGS8, LIF, CREB3L1, IL10, PSMD8, ST20,
ATXN7, PDE3B, F2RL1, MPV17L, HTRA4, SLC24A2, CER1, ERRFI1, RPH3AL, IRS1, MYC, GRINA, DRAXIN, SULF2, PSMB9, TNR, NLRC5, ZMYND11, LZTS2, DUSP4, NLRP3, PRKCZ, BMP8A, DLC1, PSMC1,
FGF10, LGR4, RGS11, AMER1, HHEX, NPHP3, PSMB11, NMB, PSMD6, PKHD1, XPO1, HMGB2, KCNJ11, PLA2G6, TWSG1, DYRK1A, ACVR1, GPS2, GCG, PXDN, DDIT3, DKK2, DUSP14, GRK1, IGFBP3,
AGT, ADRA2A, SNCA, ATAD1, NEDD4, SGMS1, MEN1, NCOA5, CYP26C1, SFRP1, WWC1, UCN2, MAPKAPK5, NOTCH1, PRAMEF1, HGS, DUSP8, FSTL3, ELF1, ZNF536, FBN2, PRICKLE1, DACT3, NEDD4L, USP47,
SPRY2, DHRS3, DRD2, DUSP2, LMNA, GLG1, BMF, TGIF1, AKT1, WNT5B, ADORA1, BICD1, HERPUD1, NLK, TGFBR2, KCTD11, DDX3X, RBX1, WNT11, NUAK2, MARVELD3, PRDM1, MNT, IL1A, ARHGEF1,
BICC1, ARHGEF2, NKD2, AHSG, COL2A1, SOD2, C1QBP, SPRED1, SYVN1, WNT9A, DLK2, VDAC2, RGS4, LECT2, CARTPT, ENPP1, SOCS5, FUZ, REST, TSC1, VNN1, RGS2, C1QTNF3, BMPER, MGRN1,
ADRA2C, PSME2, SNAI2, LIMD1, RASAL2, STMN3, RGS3, CTNNBIP1, RASAL3, PSMD11, DRD3, PHB1, P2RX7, INVS, LEF1, IGBP1, GSK3A, IL11, HSPA5, RHOH, CHD8, PPP1CB, MCC, GRIK3, CDKN2D,
UBR2, HDAC2, XBP1, RUNX2, OTUD7B, RAF1, SOCS2, TWIST1, CFLAR, LRP4, G3BP2, UBE2B, NFKBID, RITA1, PSMD4, BCHE, NKX2-5, UACA, ADRA1A, RGS16, TAOK3, CSK, CASP8, ISL1, NHERF2,
DUSP3, ROBO1, TNFAIP3, PRDM14, BAX, ACVR1C, ABL1, PSMD13, UNC5B, PRKAA2, EGFR, GHRL, TACR2, RNF115, PID1, STRAP, SOCS3, FZD6, MAP3K7, TYRO3, SOCS6, GPX1, TOB1, GRID2IP, HIF1A,
MAD2L2, ITGA1, PSMD1, CARD19, GDPD5, GCLM, MIDN, OPA1, RASA3, CNR2, ZFYVE9, FBP1, DAB2, CDC34, SOCS7, GATA2, LPXN, SOX10, ERBB3, UBC, MMP9, MRTFA, NUMB, GREM2, EGFL7,
NME5, HMGXB4, GRK4, CD44, BAG5, PARK7, BMP7, TLR4, UTS2, CNMD, AP2S1, AKT1S1, IL18BP, HRG, DNAJA1, ITGA3, GRK3, GRIA1, HYOU1, PICK1, MDM2, EGR1, LEMD3, AMBP, TGFBR3,
OSM, NOL3, MUC1, MMRN2, LTF, FKBP1B, UBASH3A, SH3RF1, CHST11, TRAT1, ASPN, CCL5, BCL2L12, CHRDL1, RB1CC1, RGS10, EPHA2, DVL1, TAF9B, TMBIM1, MBIP, PTPRE, SCRT2, TNIP1, CITED1,
MAPKAP1, ITPR1, ADAMTSL2, BRAF, PSMB7, DACT1, PRKACA, PHPT1, PSMD7, TPT1, DKK3, PSMB1, RORA, NPY2R, GPR37L1, TRABD2B, DHX58, CMYA5, IL7, YBX3, ROR2, FXN, SUFU, ELL3, ACKR3,
PIN1, SALL3, BDKRB2, CYP7B1, GSTP1, PSMB8, GHSR, NLRC3, FGF23, FLCN, INS, STXBP1, WWTR1, PIAS2, PTEN, LMBRD1, ARHGAP35, RNF43, NHERF1, CARD8, EPS15L1, PSEN1, PAK1IP1, CD38, SMPD1,
PFDN5, RAP1B, CAV2, ADRB2, GPS1, MLLT3, CD3E, SELENOS, PTPN11, NOG, SPRED2, GBA1, ACAA2, KANK2, RGS1, KLHL12, URI1, GPM6B, DLX1, GRK7, PSMB10, SPART, PAQR3, MYADM, IL1RN,
KIF26A, NR1H2, LRRK2, TRIB1, HADH, DKK1, MCL1, WIF1, CD46, BPIFB1, RASA1, GNAI2, CRHR1, FBN1, GAS6, NFKBIA, GRIK2, MISO1, RGS17, NUP62, NDUFA13, PRKCQ, PLIN5, SYTL4, MAGI2,
ANKRD6, STAM, ARHGAP24, PSMD9, PPP3CA, ASH1L, NR1D1, PSMB3, FGG, IL4, DUSP16, NDUFS3, GRIK1, PALM, SPINK1, ITGAV, CTNNB1, HDAC1, PADI2, IL1B, CNOT1, WFS1, SKIL, MED12, PCGF2,
UCP2, PRAMEF6, GRB10, TLR9, ICAM1, KCTD13, HIPK2, DAB1, AGTR2, PSMC4, CDC42, CAVIN3, ZNF366, MAGEA1, SLC30A1, CTHRC1, LGALS3, PPARG, RFX4, ZGPAT, AMER2, PSME3, ADRB3, ITGB1, TNIP3,
SLC35C1, SOST, EGF, PSMC3, DKK4, PSMB2, GPC1, GPR161, TCF7L2, HYAL2, TRIM33, FKTN, INHBA, CDH2, PDX1, SFRP2, UBR1, RANBP9, BRCA1, RAB11FIP5, GAS1, RGS7BP, PIM3, GATA1, MGLL,
MADD, GPR21, SCAI, PSMA8, NDRG4, GDF3, TNFAIP1, PTPRR, SH3KBP1, EID2, PRAMEF16, PTPN22, SNX25, IFI6, NODAL, CACTIN, MAPK8IP1, IGF1R, SERPINE1, LAX1, INPP5K, HEYL, PYCARD, NRP1, NDRG2,
PTPN6, NLRP6, IFT80, PSMD3, BCL2A1, RRN3, TNK1, CBL, GRB2, CD74, HIF1AN, NKD1, BMP2, PPP2CB, FOXO1, FRZB, STRADB, CYP26A1, SDHAF2, AR, AP2M1, TNF, PSMC6, NR3C1, NOC2L,
WWOX, CAV1, SPRY1, TRIM32, PTPRO, PTPRJ, ADAM17, NANOG, PPP1CC, ACHE, NRARP, PHLDA3, MESP1, AIDA, FBXW11, ZNRF3, GLI1, RGS19, AMHR2, PRELID1, STK38, KLF4, ITGA6, TRAIP, CISH,
TGFB1, INHBB, DDIT4, RRM2B, AP1AR, HEY1, PSMD12, FOXO3, ELAPOR1, SYT11, SCYL2, RFFL, GRK5, ANKRD26, WTIP, PSMC5, PER1, SNX14, PRAME, MAP2K5, PSMA5, MMP3, GDNF, PPP2R1A, SMAD3,
LEPROT, MFN2, HTRA1, CCDC22, DGKZ, CSF2, BANK1, APOA1, STAMBP, SOX2, RGS18, AXIN2, TMEM161A, PMEPA1, TGFB1I1, GLRA1, TBX18, ITGB1BP1, SNX13, CRHBP, ZFYVE28, HCRT, GLIS2, DUSP26, RGS14,
ECM1, IVNS1ABP, PBK, ZC3HC1, DLK1, PHIP, DAPK1, FYN, NANOS3, ZNF385A, RIPK1, IL6, IKBKG, SOX17, RAB7B, HIPK3, TRABD2A, PAFAH1B1, ABHD6, FGF9, APC, SMAD2, FAF1, PSMD5, SERPINE2,
HGF, VRK3, ARHGEF7, HHIP, LGMN, FZD1, NKX2-1, CRY1, CLTA, BCL9L, CRY2, BCL2L1, FAM3D, OFD1, PAWR, PSME4, KDM1A, PSMB6, APCDD1, EPS15, TRAP1, RNF126, PELI3, PRAMEF2, PRAMEF17,
TLE1, PTPRC, CTH, PPIF, HIGD1A, AKAP10, NPY5R, CNOT2, MAPK7, STK4, CBLC, BIRC6, PTGS2, RAB11FIP1, SIRT4, DLG1, CCAR2, CBLB, STK3, RAB7A, SERPINB3, STAM2, PDCD6, WNT5A, VASN,
SYNGAP1, SHANK2, RNF149, RAP1A, CRH, RGS5, PINK1, DACT2, ING2, SLIT2, BMP4, BMAL1, NF1, RELA, LATS1, USP15, THY1, SLIT3, SMARCA4, WWC3, HSPB1, TRIM59, CDH1, ONECUT1, TSC2,
BAMBI, GCK, TMPRSS6, DRD5, PEG10, WNT1, CD109, G3BP1, PRKCB, NPVF, PPM1A, HTR6, DAND5, SH3GL2, PSMD2, EDN1, PRAMEF15, FOXH1, CRTC3, RGS21, TMBIM6, NLRP12, LEP, FST, LTBP1,
PSMA1, HTRA3, GRK2, FCRL5, CXCL8, RASA4, LATS2, NFE2L2, MAPK14, TAX1BP3, DAB2IP, SENP2, PRNP, GRK6, MYOC, PRKAA1, AVPR1A, DRD1, TP73, BCL6, TFAP2A, DUSP6, RACK1, GLI3, PALM3,
DAG1, IL19, NOD2, LRP1, RPS27A, RGS7, MDFI, GCLC, SLC35F6, DVL2, TMEM127, RASAL1, NDUFAF2, DUSP5, DUSP18, MTMR4, RGS6, TERT, CCND1, THBS1, DUSP22, SOCS1, TRIM67, WNT3A, G2E3,
TBX20, SALL1, STXBP5L, FBXW7, LMO3, TULP3, TLE2, PSMA3, CUL3, RGS20, HTT, C1QL4, STAT1, MSTN, HECW1, PRR5L, CLU, IL36RN, PLEK, WWC2, GSK3B, SOX9, BCL2, RPGRIP1L, NOS1,
CXCL12, GPC3, CHRD, NF2, ULK3, GPD1L, CREBRF, TLE5, RPS6KA6, PSEN2, RGS22, NLRX1, AVP, SMAD7, HTRA2, SOCS4, CILP, BTRC, KIF7, PTPN2, PFKL, SFRP4, PTCH2, WNT4, RAPGEF1,
ACOD1, ARAP3, SIGIRR, CX3CL1, PPP1CA, DUSP21, PLAUR, MIF, HIC1, ESR2, TRIAP1, KLK14, NONO, DUSP10, PDPK1, GRM5, TSPAN6, GREM1, SLC6A1, PIK3IP1, TIPE1, PPM1B, GPRASP1, PSMA6, MEIS3,
DUSP9, IHH, EPO, STUB1, PCSK9, PIK3AP1, PTPN1, LEMD2, APOD, PTCH1, HMGCR, FAIM2, PARL, EYA1, RASSF2, UCHL5, BEND6, LRPAP1, CYLD, DUSP7, SKI, GATA3, SIAH2, ADIPOQ, KANK1,
PTGIR, BARX1, HTR2A, UCN, PSMD14, APC2, PSMA2, SH3BP4, RGSL1, WNT7B, CREB3, CNKSR3, PSMC2, RAB11FIP3, ONECUT2, MUL1, LDLRAD4, PSMB4, PHF14, AXIN1, SKOR1, CLOCK, SFRP5, CHRDL2, ARHGEF11,
PRKCD, PLEKHA1, SNX6, UBB, RASA2, CTNND1, NXN, RGS9BP, RGS13, TBC1D7, TIMP2, ABL2, FNIP1, ATXN1, CRHR2, SCG2, ADRA2B, OLFM4, RB1, NR1H3, IRF4, GFRAL, CD300A, SYNJ2BP, NEUROD1,
NFKBIL1, GIPR, SPRY4, XDH, SORL1, VWC2, KREMEN2, CHP1, LYN, TAF9, CBY1, PSMD10, PRKN, ADA, FIGNL1, IFT122, PSME1, PPEF2, PLK2, YAP1, BRAP, IRAK3, BDNF, INHA, ATP2B4,
BECN2, PHACTR4, RGS12, IFT54, ADH7, AP2A2, AP2B1, SHH, CALR, TCF21, DDIT4L, APOE, SRF, PSMB5, DVL3, HMOX1, SULF1, TGFBR1, PSMA7, NR0B1, CYP26B1, CNOT9, ARRB2, UBA52, SLC6A4,
ARF1, PHB2, PBLD, FAM89B, NPFF, PSMF1, MYH9, WNK2, CRIPAK, PAK5, SNAI1, DEPTOR, NPHP4, OPTN, DEFB114, LRP6, RNF34, DLX2, IGFBP5, CTNNA1, PF4, NGFR, TBC1D10C, SMURF1, PEA15,
FOXP1, CAV3, ESR1, FOXM1, STRN3, DUSP1, PPP1R15A, BCL2L2, ADGRA2, ZNF675, CIB1, SMAD6, CX3CR1, ARHGEF12, PGAP2, DUSP19, PRKACB, GSC, SLC25A5, PSMA4, NKX3-1, PDCD4, SRC, EPN1, FGB,
PLCL2, VWC2L, HEY2, SMURF2, IER3, SLA2, NCOR1, ASXL1, SPRED3, TRIM40, SIX3, FGA, EZH2, NEURL1, RPS6KB1, IGF1, PRKCA, ADAMTS12, SOSTDC1, BCL2L10, ITCH, SIRT1, SKOR2, AP2A1, OPRM1,
TSKU, CRIPTO, IL33R, AJUBA, FGFR3, RABGEF1, MECOM, SREBF1, HTR1B
